microRNA set: positive regulation of viral entry into host cell (GO:0046598)
Species: Homo sapiens
Database: miEAA, GO Annotations indirect mature

microRNAs (389):
hsa-let-7a-2-3p, hsa-let-7b-5p, hsa-let-7e-5p, hsa-let-7g-3p, hsa-let-7g-5p, hsa-miR-1-3p, hsa-miR-100-5p, hsa-miR-103a-3p, hsa-miR-106a-3p, hsa-miR-106a-5p, hsa-miR-106b-5p, hsa-miR-107, hsa-miR-1179, hsa-miR-1183, hsa-miR-1200, hsa-miR-122-3p, hsa-miR-1233-5p, hsa-miR-1236-3p, hsa-miR-1237-3p, hsa-miR-124-3p, hsa-miR-1247-3p, hsa-miR-1248, hsa-miR-1250-3p, hsa-miR-1252-5p, hsa-miR-1262,
hsa-miR-1273h-5p, hsa-miR-1281, hsa-miR-1285-3p, hsa-miR-1289, hsa-miR-129-5p, hsa-miR-1294, hsa-miR-1299, hsa-miR-1304-3p, hsa-miR-1304-5p, hsa-miR-1307-3p, hsa-miR-135b-3p, hsa-miR-140-3p, hsa-miR-141-5p, hsa-miR-142-3p, hsa-miR-148a-3p, hsa-miR-148a-5p, hsa-miR-148b-3p, hsa-miR-149-3p, hsa-miR-150-5p, hsa-miR-152-3p, hsa-miR-153-3p, hsa-miR-153-5p, hsa-miR-15a-5p, hsa-miR-15b-5p, hsa-miR-16-5p,
hsa-miR-17-5p, hsa-miR-181a-5p, hsa-miR-181b-5p, hsa-miR-181d-5p, hsa-miR-1827, hsa-miR-183-5p, hsa-miR-186-3p, hsa-miR-188-5p, hsa-miR-18a-3p, hsa-miR-191-3p, hsa-miR-1910-3p, hsa-miR-1911-3p, hsa-miR-1913, hsa-miR-193a-3p, hsa-miR-193b-3p, hsa-miR-195-5p, hsa-miR-1976, hsa-miR-200a-3p, hsa-miR-204-5p, hsa-miR-205-5p, hsa-miR-20a-5p, hsa-miR-20b-5p, hsa-miR-21-5p, hsa-miR-210-3p, hsa-miR-211-5p,
hsa-miR-212-5p, hsa-miR-218-5p, hsa-miR-219a-1-3p, hsa-miR-22-3p, hsa-miR-22-5p, hsa-miR-24-3p, hsa-miR-26b-5p, hsa-miR-298, hsa-miR-29b-2-5p, hsa-miR-302a-3p, hsa-miR-302b-3p, hsa-miR-302b-5p, hsa-miR-302c-3p, hsa-miR-302c-5p, hsa-miR-302d-3p, hsa-miR-302d-5p, hsa-miR-302e, hsa-miR-30b-3p, hsa-miR-3125, hsa-miR-3148, hsa-miR-3152-3p, hsa-miR-3153, hsa-miR-3174, hsa-miR-3177-5p, hsa-miR-3184-3p,
hsa-miR-3187-5p, hsa-miR-3194-3p, hsa-miR-3198, hsa-miR-320a-3p, hsa-miR-323a-5p, hsa-miR-324-3p, hsa-miR-328-3p, hsa-miR-328-5p, hsa-miR-331-3p, hsa-miR-335-3p, hsa-miR-335-5p, hsa-miR-34a-5p, hsa-miR-34b-3p, hsa-miR-3529-3p, hsa-miR-3614-5p, hsa-miR-3650, hsa-miR-3672, hsa-miR-3674, hsa-miR-3677-5p, hsa-miR-3680-3p, hsa-miR-3686, hsa-miR-3689a-3p, hsa-miR-3689b-3p, hsa-miR-3689c, hsa-miR-3691-3p,
hsa-miR-372-3p, hsa-miR-373-3p, hsa-miR-374c-3p, hsa-miR-378a-3p, hsa-miR-378b, hsa-miR-378c, hsa-miR-378d, hsa-miR-378e, hsa-miR-378f, hsa-miR-378h, hsa-miR-378i, hsa-miR-3913-3p, hsa-miR-3916, hsa-miR-3919, hsa-miR-3929, hsa-miR-3978, hsa-miR-422a, hsa-miR-424-5p, hsa-miR-4252, hsa-miR-4253, hsa-miR-4275, hsa-miR-4284, hsa-miR-4286, hsa-miR-4292, hsa-miR-4294,
hsa-miR-4308, hsa-miR-4309, hsa-miR-431-5p, hsa-miR-4324, hsa-miR-4424, hsa-miR-4433b-3p, hsa-miR-4436a, hsa-miR-4460, hsa-miR-4470, hsa-miR-4478, hsa-miR-448, hsa-miR-4485-5p, hsa-miR-4505, hsa-miR-4509, hsa-miR-450b-3p, hsa-miR-450b-5p, hsa-miR-451b, hsa-miR-452-3p, hsa-miR-4520-3p, hsa-miR-4524a-3p, hsa-miR-4633-3p, hsa-miR-4635, hsa-miR-4638-3p, hsa-miR-4638-5p, hsa-miR-4640-5p,
hsa-miR-4645-5p, hsa-miR-4649-3p, hsa-miR-4668-5p, hsa-miR-4673, hsa-miR-4682, hsa-miR-4691-5p, hsa-miR-4695-5p, hsa-miR-4697-3p, hsa-miR-4699-3p, hsa-miR-4701-3p, hsa-miR-4705, hsa-miR-4707-3p, hsa-miR-4709-3p, hsa-miR-4710, hsa-miR-4713-3p, hsa-miR-4722-3p, hsa-miR-4726-5p, hsa-miR-4727-3p, hsa-miR-4728-5p, hsa-miR-4731-5p, hsa-miR-4732-5p, hsa-miR-4733-3p, hsa-miR-4738-3p, hsa-miR-4738-5p, hsa-miR-4742-5p,
hsa-miR-4744, hsa-miR-4755-5p, hsa-miR-4756-3p, hsa-miR-4757-5p, hsa-miR-4768-3p, hsa-miR-4772-3p, hsa-miR-4775, hsa-miR-4778-3p, hsa-miR-4779, hsa-miR-4782-5p, hsa-miR-4786-3p, hsa-miR-4787-5p, hsa-miR-4793-5p, hsa-miR-4798-5p, hsa-miR-483-5p, hsa-miR-484, hsa-miR-485-5p, hsa-miR-489-3p, hsa-miR-497-5p, hsa-miR-5000-3p, hsa-miR-5006-3p, hsa-miR-502-5p, hsa-miR-507, hsa-miR-5089-5p, hsa-miR-512-3p,
hsa-miR-514a-5p, hsa-miR-516b-5p, hsa-miR-5189-5p, hsa-miR-518c-5p, hsa-miR-5193, hsa-miR-5196-3p, hsa-miR-5197-5p, hsa-miR-519d-3p, hsa-miR-520a-3p, hsa-miR-520b-3p, hsa-miR-520c-3p, hsa-miR-520d-3p, hsa-miR-520e-3p, hsa-miR-520f-3p, hsa-miR-520g-3p, hsa-miR-520h, hsa-miR-526b-3p, hsa-miR-543, hsa-miR-544b, hsa-miR-548a-3p, hsa-miR-548ae-3p, hsa-miR-548ah-3p, hsa-miR-548aj-3p, hsa-miR-548am-3p, hsa-miR-548aq-3p,
hsa-miR-548ar-3p, hsa-miR-548av-3p, hsa-miR-548az-3p, hsa-miR-548e-3p, hsa-miR-548e-5p, hsa-miR-548f-3p, hsa-miR-548j-3p, hsa-miR-548n, hsa-miR-548u, hsa-miR-548x-3p, hsa-miR-552-5p, hsa-miR-557, hsa-miR-5584-3p, hsa-miR-5589-5p, hsa-miR-5691, hsa-miR-5692a, hsa-miR-5696, hsa-miR-5706, hsa-miR-571, hsa-miR-5787, hsa-miR-579-3p, hsa-miR-586, hsa-miR-595, hsa-miR-597-5p, hsa-miR-600,
hsa-miR-6072, hsa-miR-6076, hsa-miR-6077, hsa-miR-6079, hsa-miR-6089, hsa-miR-612, hsa-miR-6124, hsa-miR-6128, hsa-miR-6134, hsa-miR-615-3p, hsa-miR-619-5p, hsa-miR-623, hsa-miR-624-3p, hsa-miR-627-3p, hsa-miR-638, hsa-miR-642a-3p, hsa-miR-642b-3p, hsa-miR-642b-5p, hsa-miR-648, hsa-miR-6500-3p, hsa-miR-6500-5p, hsa-miR-6506-5p, hsa-miR-6508-3p, hsa-miR-6511a-5p, hsa-miR-6515-3p,
hsa-miR-6516-3p, hsa-miR-652-3p, hsa-miR-660-3p, hsa-miR-664b-3p, hsa-miR-665, hsa-miR-668-3p, hsa-miR-670-3p, hsa-miR-670-5p, hsa-miR-6721-5p, hsa-miR-6727-3p, hsa-miR-6731-5p, hsa-miR-6733-5p, hsa-miR-6736-3p, hsa-miR-6736-5p, hsa-miR-6739-5p, hsa-miR-6741-3p, hsa-miR-6744-3p, hsa-miR-6746-5p, hsa-miR-6747-3p, hsa-miR-6749-3p, hsa-miR-6752-5p, hsa-miR-6753-5p, hsa-miR-6756-5p, hsa-miR-6758-5p, hsa-miR-6765-5p,
hsa-miR-6766-5p, hsa-miR-6771-5p, hsa-miR-6778-3p, hsa-miR-6778-5p, hsa-miR-6779-5p, hsa-miR-6780a-5p, hsa-miR-6782-5p, hsa-miR-6783-5p, hsa-miR-6784-5p, hsa-miR-6785-5p, hsa-miR-6787-3p, hsa-miR-6790-3p, hsa-miR-6791-3p, hsa-miR-6791-5p, hsa-miR-6792-3p, hsa-miR-6797-3p, hsa-miR-6798-5p, hsa-miR-6799-5p, hsa-miR-6805-3p, hsa-miR-6805-5p, hsa-miR-6807-5p, hsa-miR-6809-5p, hsa-miR-6821-3p, hsa-miR-6829-3p, hsa-miR-6832-3p,
hsa-miR-6832-5p, hsa-miR-6838-5p, hsa-miR-6840-3p, hsa-miR-6842-5p, hsa-miR-6856-5p, hsa-miR-6859-5p, hsa-miR-6860, hsa-miR-6862-5p, hsa-miR-6864-3p, hsa-miR-6868-3p, hsa-miR-6870-3p, hsa-miR-6874-5p, hsa-miR-6875-3p, hsa-miR-6878-3p, hsa-miR-6881-3p, hsa-miR-6883-5p, hsa-miR-6884-5p, hsa-miR-6885-5p, hsa-miR-6890-3p, hsa-miR-6891-3p, hsa-miR-7106-5p, hsa-miR-7110-5p, hsa-miR-7160-5p, hsa-miR-7161-5p, hsa-miR-769-3p,
hsa-miR-7843-3p, hsa-miR-7854-3p, hsa-miR-8055, hsa-miR-8084, hsa-miR-8085, hsa-miR-875-3p, hsa-miR-876-3p, hsa-miR-877-3p, hsa-miR-877-5p, hsa-miR-887-3p, hsa-miR-891b, hsa-miR-92a-3p, hsa-miR-93-5p, hsa-miR-939-3p
